phosphatidylethanolamine catabolic process
Canis lupus familiaris, Gene Ontology annotations

The chemical reactions and pathways resulting in the breakdown of phosphatidylethanolamine, any of a class of glycerophospholipids in which a phosphatidyl group is esterified to the hydroxyl group of ethanolamine.

Identifier: GO:0046338
Synonyms: phosphatidylethanolamine breakdown; phosphatidylethanolamine catabolism; phosphatidylethanolamine degradation
Parent terms: is a phosphatidylethanolamine metabolic process; is a glycerophospholipid catabolic process
Aspect: biological process
Evidence codes: IEA electronic annotation; ISS sequence or structural similarity

Genes annotated directly (1):
- PLA2G15 (phospholipase A2 group XV): involved in, ISS; IEA
